# Ehlers-Danlos Syndrome Type 4

Organism: Rattus norvegicus
Source: Rat Genome Database disease ontology annotations
Evidence codes: ISO sequence orthology

Genes annotated directly (1):
- Col3a1 (collagen type III alpha 1 chain): ISO from ClinVar PMID:10051163

Identifier: DOID:9001287
Synonyms: EDS4; EDS IV; Ehlers-Danlos syndrome, Type 4 Variant; Ehlers Danlos Syndrome, Type IV
Parent terms: is a Ehlers-Danlos syndrome
Child terms with annotated genes: vascular type Ehlers-Danlos syndrome (1)
